Disease: Sandhoff disease
Species: Xenopus tropicalis
Database: Alliance of Genome Resources disease annotations
Description: A GM2 gangliosidosis that is characterized by an accumulation of GM2 gangliosides, particularly in neurons, and that has material basis in mutation in the beta subunit of hexosaminidase (HEXB) on chromosome 5q13.
Identifier: DOID:3323
Synonyms: adult Sandhoff disease; beta-hexosaminidase-beta-subunit deficiencies; beta Hexosaminidase beta Subunit Deficiency; gangliosidosis G(M2), type II; Gangliosidosis, GM2, type II (Sandhoff or variant 0); GM2 Gangliosidosis, Type 2
Parent terms: is a GM2 gangliosidosis
Evidence codes: IEA electronic annotation

Associated genes (1):
- hexb (hexosaminidase B (beta polypeptide)): implicated via orthology, IEA based on HEXB (Hsa), Hexb (Mmu)
